Organism: Homo sapiens
Source: miEAA, NPInter mature

microRNAs (3):
hsa-miR-142-3p hsa-miR-218-1-3p hsa-miR-374a-3p

microRNA set: MLL
